Category: Extracellular material: mucin
Species: Caenorhabditis elegans
Database: WormCat

Genes (4):
- let-653 (Protein let-653)
- cwp-4 (Coexpressed With Polycystins)
- cnp-2 (Calcineurin-interacting protein 2)
- cup-5 (Polycystin cation channel PKD1/PKD2 domain-containing protein)
